# Q neuroblast lineage migration variant WBPhenotype:0000469

Organism: Caenorhabditis elegans
Source: WormEnrichr library Phenotypes WormBase 2018
Set type: genes associated with a phenotype

Genes (61):
mtm-1, dnc-1, hse-5, rab-14, lin-44, vps-41, 21ur-7314, vps-35, lin-17, pop-1, mig-21, vps-34, mtm-3, mig-1, pry-1, mig-14, vps-15, nfm-1, mig-13, hch-1, egl-20, rab-11.1, marc-2, cfz-2, bar-1,
cwn-2, egc-3, dpy-23, mab-5, cam-1, sfrp-1, apc-11, cwn-1, ddx-17, 21ur-15162, rab-35, unc-108, mom-5, snx-1, R07B1.20, egl-27, vab-15, tlp-1, eel-1, rab-8, mig-15, vab-8, unc-73, bec-1, mig-2,
ptp-3, qid-6, rab-39, lcmt-1, W03C9.5, unc-40, vps-29, rab-7, vps-26, dpy-19, mig-5
